ABarppppp
Caenorhabditis elegans, WormBase anatomy annotations

embryonic cell

Identifier: WBbt:0006186
Parent terms: is a embryonic cell

Genes expressed here (5):
- hcp-3 (Histone H3-like centromeric protein hcp-3): uncertain, WBPaper00005281
- egl-18 (Putative transcription factor egl-18): WBPaper00004833
- hlh-2 (Helix-loop-helix protein hlh-2): WBPaper00002826
- nhr-2 (Nuclear hormone receptor family member nhr-2): uncertain, WBPaper00002779
- elt-6 (Transcription factor elt-6): WBPaper00040986; WBPaper00004833

Genes expressed here: WBPaper00040986 (28):
ceh-41 R144.3 sma-9 cdc-5L dhhc-10 madf-10 sup-37 fkh-4 T22C8.3 swsn-7 rbm-26 nhr-49 glp-1 ceh-21 tbx-8 nfyb-1 nhr-25 ceh-43 C50F7.5 mab-5 lin-13 saeg-2 C25D7.10 attf-2 dpl-1
lin-26 die-1 nhr-171
